BIOCARTA_SUMO_PATHWAY
Rattus norvegicus, MSigDB C2, Enrichment Map gene sets

Note: members projected from human orthologs

Genes (5):
Sae1, Sumo2, Sumo3, Uba2, Ube2i
